Organism: Caenorhabditis elegans
Source: Alliance of Genome Resources disease annotations
Evidence codes: IEA electronic annotation

Associated genes (5):
- hlh-15 (Helix-loop-helix protein 15): implicated via orthology, IEA based on NHLH2 (Hsa)
- hlh-2 (Helix-loop-helix protein hlh-2): implicated via orthology, IEA based on TCF12 (Hsa)
- ndnf-1 (Protein NDNF C-terminal domain-containing protein): implicated via orthology, IEA based on NDNF (Hsa)
- nhr-25 (Nuclear hormone receptor family member nhr-25): implicated via orthology, IEA based on Nr5a1 (Mmu)
- scd-2 (ALK tyrosine kinase receptor homolog scd-2): implicated via orthology, IEA based on Alk (Mmu)

Further genes annotated to more specific terms (15):
kal-1, smp-1, fezf-1, npr-9, nte-1, Y110A7A.9, nte-2, lip-1, egl-15, hst-6, tkr-2, chd-7, gnrr-1, egl-17, tkr-1

Disease: hypogonadotropic hypogonadism
A hypogonadism characterized by a impaired signalling by gonadotrpin relasing hormone.
Identifier: DOID:0090070
Synonyms: CONGENITAL HYPOGONADOTROPIC HYPOGONADISM; congenital idiopathic hypogonadotropic hypogonadism; hypogonadotropic hypogonadism with or without anosmia; hypogonadotropism; isolated congenital gonadotropin deficiency
Parent terms: is a hypogonadism
Child terms with annotated genes: hypogonadotropic hypogonadism 11 with or without anosmia (2); hypogonadotropic hypogonadism 8 with or without anosmia (1); hypogonadotropic hypogonadism 15 with or without anosmia (1); hypogonadotropic hypogonadism 7 with or without anosmia (2); hypogonadotropic hypogonadism 16 with or without anosmia (1); hypogonadotropic hypogonadism 22 with or without anosmia (1); hypogonadotropic hypogonadism 20 with or without anosmia (1); hypogonadotropic hypogonadism 2 with or without anosmia (1); hypogonadotropic hypogonadism 5 with or without anosmia (1); hypogonadotropic hypogonadism 6 with or without anosmia (1); hypogonadotropic hypogonadism 14 with or without anosmia (1); hypogonadotropic hypogonadism 19 with or without anosmia (1); Gordon Holmes syndrome (2); Kallmann syndrome (3)
